GO term: centromere-nuclear envelope anchor activity
Species: Schizosaccharomyces pombe
Database: Gene Ontology annotations
Description: The binding activity of a molecule that brings together the centromeric region of a chromosome and the inner nuclear membrane by interacting with both the centromere/kinetochore complex and the nuclear membrane, in order to establish and maintain the centromere/kinetochore location.
Identifier: GO:0140449
Synonyms: centromere nuclear envelope anchor activity; centromere nuclear envelope tether activity; centromere-inner nuclear envelope anchor activity; centromere-inner nuclear envelope tether activity; chromosome, centromeric region-nuclear envelope anchor activity; nuclear envelope-centromere anchor activity
Parent terms: is a protein-membrane adaptor activity
Aspect: molecular function
Evidence codes: IDA direct assay

Genes annotated directly (1):
- lem2 (LEM domain nuclear inner membrane protein Heh1/Lem2): enables, IDA PMID:26744419
